mitochondrial [4Fe-4S] assembly complex
Mus musculus, Gene Ontology annotations

A protein complex capable of condensing two 2Fe-2S clusters into one 4Fe-4S center in mitochondria. In S. cerevisiae, it consists of Isa1 and Isa2. In humans it consists of ISCA1 and ISCA2. Additional proteins may be present.

Identifier: GO:0120510
Synonyms: ISA complex
Parent terms: is a mitochondrial protein-containing complex; is a iron-sulfur cluster assembly complex
Aspect: cellular component
Evidence codes: IEA electronic annotation; ISO sequence orthology

Genes annotated directly (3):
- AK157302 (cDNA sequence AK157302): part of, ISO
- Isca1 (iron-sulfur cluster assembly 1): part of, ISO
- Isca2 (iron-sulfur cluster assembly 2): part of, IEA; ISO
